Organism: Homo sapiens
Source: Gene Ontology annotations
Aspect: biological process
Evidence codes: IDA direct assay; IMP mutant phenotype

Genes annotated directly (4):
- ADRB2 (adrenoceptor beta 2): involved in, IDA PMID:23708524
- SPTLC1 (serine palmitoyltransferase long chain base subunit 1): acts upstream of or within, IDA PMID:25332431
- SPTLC2 (serine palmitoyltransferase long chain base subunit 2): acts upstream of or within, IDA PMID:25332431
- HTT (huntingtin): involved in, IMP PMID:25686248

GO term: positive regulation of lipophagy
Any process that activates or increases the frequency, rate or extent of lipophagy.
Identifier: GO:1904504
Synonyms: up regulation of lipophagy; up-regulation of lipophagy; upregulation of lipophagy
Parent terms: is a positive regulation of macroautophagy; is a regulation of lipophagy
Regulates: positively regulates lipophagy
